Compounds and their targets, DGIdb
Organism: Homo sapiens
Each line gives the genes, then the name.

EGFR (inhibitor; GuideToPharmacology) -> C34 [ZHU ET AL., 2023]
EGFR (inhibitor; GuideToPharmacology) -> COMPOUND 6G [PMID: 30633509]
EGFR (inhibitor; GuideToPharmacology) -> TQB3804
EGFR (inhibitor; GuideToPharmacology) -> FIRMONERTINIB
EGFR (inhibitor; GuideToPharmacology) -> BEFOTERTINIB
EGFR (inhibitor; GuideToPharmacology) -> BI-4020
EGFR (inhibitor; GuideToPharmacology) -> REZIVERTINIB
EGFR (inhibitor; GuideToPharmacology) -> MS154
EGFR (inhibitor; GuideToPharmacology) -> DBPR112
EGFR (inhibitor; GuideToPharmacology) -> BPIQ-I
EGFR (inhibitor; GuideToPharmacology) -> JND3229
EGFR (inhibitor; GuideToPharmacology); ERBB2 (inhibitor; GuideToPharmacology) -> TUXOBERTINIB
EGFR (inhibitor; GuideToPharmacology); ERBB2 (inhibitor; GuideToPharmacology) -> BI-4142
EGFR (inhibitor; GuideToPharmacology); ERBB4 (inhibitor; GuideToPharmacology); ERBB2 (inhibitor; GuideToPharmacology) -> EGFR/ERBB-2/ERBB-4 INHIBITOR
EGFR (inhibitor; GuideToPharmacology); KCNH2 (inhibitor; GuideToPharmacology) -> ZORIFERTINIB
EGFR (inhibitor; GuideToPharmacology); MAPK14 (inhibitor; ChEMBL, GuideToPharmacology); MAPK11 (inhibitor; GuideToPharmacology) -> RALIMETINIB
EGFR (inhibitor; TALC) -> MM151
EGFR (inhibitor; TALC) -> MM111
EGFR (inhibitor; TALC) -> MEHD7945
EGFR (inhibitor; TALC, TdgClinicalTrial); ERBB2 (inhibitor; TALC, TdgClinicalTrial) -> AV-412
EGFR (modulator; ChEMBL); FCGR1A (modulator; ChEMBL, NCI) -> MDX-447
EGFR (modulator; GuideToPharmacology) -> JBJ-09-063
EGFR (modulator; GuideToPharmacology) -> EGFR INHIBITOR 57
EGFR (modulator; GuideToPharmacology) -> EAI045
EGFR (negative modulator; ChEMBL); ERBB2 (negative modulator; ChEMBL) -> BDTX189
EGFR (vaccine; CGI, CIViC, ChEMBL, TTD, TdgClinicalTrial) -> RINDOPEPIMUT
EGFR (vaccine; TALC) -> RECOMBINANT HUMANEGF-RP64K/MONTANIDE
EGLN1 (TTD) -> US10100051, Compound 11
EGLN1 (TTD) -> US10100051, Compound 2
EGLN1 (TTD) -> US8536181, C35
EGLN1 (TTD) -> US9340511, 6
EGLN1 (TTD) -> US8536181, C17
EGLN1 (TTD) -> US9409892, 59
EGLN1 (TTD) -> US8598210, Table XV, 2
EGLN1 (TTD) -> US10100051, Compound 1
EGLN1 (TTD) -> US10100051, Compound 10
EGLN1 (TTD) -> US10149841, Compound 5
EGLN1 (TTD) -> US8536181, A41
EGLN1 (TTD) -> US8536181, C14
EGLN1 (TTD) -> US9340511, 2
